epithelial tube morphogenesis (GO:0060562)
Drosophila melanogaster, FlyEnrichr library GO Biological Process GeneRIF Predicted zscore

Set type: genes predicted for the term from their co-expression with genes already linked to it

Genes (109):
- tara (taranis)
- shg (shotgun)
- tkv (thickveins)
- modSP (modular serine protease)
- rols (rolling pebbles)
- hid (head involution defective)
- kkv (krotzkopf verkehrt)
- Nrx-IV (Neurexin IV)
- rst (roughest)
- ds (dachsous)
- 18w (18 wheeler)
- drm (drumstick)
- mth (methuselah)
- trn (tartan)
- Cip4 (Cdc42-interacting protein 4)
- vari (varicose)
- ec (echinus)
- Sema2b (Semaphorin 2b)
- vvl (ventral veins lacking)
- Dredd (Death related ced-3/Nedd2-like caspase)
- how (held out wings)
- Egfr (Epidermal growth factor receptor)
- B-H1 (BarH1)
- mew (multiple edematous wings)
- wg (wingless)
- eyg (eyegone)
- Toll-7 (Toll-7)
- CBP (sarcoplasmic calcium-binding protein)
- fj (four-jointed)
- tx (taxi)
- klar (klarsicht)
- Dll (Distal-less)
- fz2 (frizzled 2)
- Act5C (Actin 5C)
- mirr (mirror)
- stan (starry night)
- sinu (sinuous)
- LanB1 (LanB1)
- ogre (optic ganglion reduced)
- ihog (interference hedgehog)
- mib1 (mind bomb 1)
- dpp (decapentaplegic)
- uif (uninflatable)
- Gli (Gliotactin)
- PKD (Protein Kinase D)
- grn (grain)
- Rac2 (Rac2)
- emc (extra macrochaetae)
- obst-A (obstructor-A)
- Inx2 (Innexin 2)
- ab (abrupt)
- shf (shifted)
- serp (serpentine)
- lbl (ladybird late)
- Cirl (Calcium-independent receptor for alpha-latrotoxin)
- gbb (glass bottom boat)
- knk (knickkopf)
- salm (spalt major)
- fw (furrowed)
- PlexB (Plexin B)
- noc (no ocelli)
- Diap1 (Death-associated inhibitor of apoptosis 1)
- sano (serrano)
- bowl (brother of odd with entrails limited)
- qsm (quasimodo)
- ci (cubitus interruptus)
- EcR (Ecdysone receptor)
- ft (fat)
- hh (hedgehog)
- Nep2 (Neprilysin 2)
- en (engrailed)
- sd (scalloped)
- Dad (Daughters against dpp)
- Gfat1 (Glutamine:fructose-6-phosphate aminotransferase 1)
- Lrt (Leucine-rich tendon-specific protein)
- dlp (dally-like)
- Fas3 (Fasciclin 3)
- ed (echinoid)
- br (broad)
- Ptp10D (Protein tyrosine phosphatase 10D)
- ss (spineless)
- N (Notch)
- tsl (torso-like)
- bou (boudin)
- so (sine oculis)
- TBPH (TAR DNA-binding protein-43 homolog)
- sas (stranded at second)
- elB (elbow B)
- Wnt5 (Wnt oncogene analog 5)
- Cad99C (Cadherin 99C)
- hbs (hibris)
- esn (espinas)
- grh (grainy head)
- ara (araucan)
- fng (fringe)
- if (inflated)
- wnd (wallenda)
- nkd (naked cuticle)
- drl (derailed)
- pk (prickle)
- Tollo (tollo)
- Inx3 (Innexin 3)
- Cad96Ca (Cadherin 96Ca)
- Ser (Serrate)
- dally (division abnormally delayed)
- Nrg (Neuroglian)
- GNBP3 (Gram-negative bacteria binding protein 3)
- Dlish (Dachs ligand with SH3s)
- exp (expansion)
